# regulatory ncRNA-mediated heterochromatin formation

Organism: Macaca mulatta
Source: Gene Ontology annotations
Aspect: biological process
Evidence codes: IBA biological aspect of ancestor; IEA electronic annotation

A heterochromatin formation-based gene silencing process mediated by a regulatory non-coding RNA molecule that occur before the beginning of trancription.

Genes annotated directly (3):
- ARB2A (ARB2 cotranscriptional regulator A): involved in, IBA
- NRDE2 (NRDE-2, necessary for RNA interference, domain containing): involved in, IBA
- ZNFX1 (zinc finger NFX1-type containing 1): involved in, IBA

Genes annotated directly: involved in, IEA (5):
EZH2, HNRNPU, HNRNPK, DNMT3A, SPEN

Further genes annotated to more specific terms (11):
MAEL, PIWIL2, FKBP6, TDRD1, TDRD3, SPOCD1, TDRD5, TDRD9, DNMT3L, PIWIL1, C19H19orf84

Identifier: GO:0031048
Synonyms: ncRNA-mediated heterochromatin formation; RNA interference-like chromatin silencing; RNA-dependent heterochromatin formation; RNA-mediated chromatin silencing; RNA-mediated transcriptional silencing; RNAi-directed chromatin silencing
Parent terms: is a regulatory ncRNA-mediated gene silencing; is a heterochromatin formation
Child terms with annotated genes: piRNA-mediated heterochromatin formation (11); siRNA-mediated heterochromatin formation (1)
